# B Acute Lymphoblastic Leukemia

Organism: Homo sapiens
Source: Harmonizome dataset DisGeNET Gene-Disease Associations
Set type: disease
Association: gene-disease associations curated from genetic association studies
Measurement: genetic association by data aggregation from genome-wide association and other genetic association studies

Genes (81):
ABL1 AICDA AKT1 ANPEP ASPG ASRGL1 ATN1 BCL2 BCL6 BCR BMI1 CCND2 CD19 CD22 CD33 CD34 CD38 CDK2 CDK4 CDK6 CDKN2A CEACAM3 CEACAM6 CNTNAP1 CPQ
CSF2 DACT1 DNMT3A EDN1 EPHB2 EPHB4 EVPL FANCB FLT3 FUT4 GAPDH HERPUD1 HSP90AA1 HSP90AB1 IFNA1 IFNA13 IKZF1 IL2RA IL6 IL7 ISG20 JAK2 KRT20 LBR LEF1
MAPK1 MME MS4A1 MTOR MTTP NPC1 OPN1SW OPRK1 PGF PIK3CA PIK3CB PIK3CD PIK3CG PIM1 PML PRAME PTEN RARA RASA1 RB1 ROS1 SCT SLC2A5 SNAP25 SRC
STAT5A STAT5B TNF TNFSF13B TP53 WNT5A

Link: https://www.disgenet.org/browser/0/1/0/C1709527
